# RXRG (retinoid X receptor gamma)

Organism: Homo sapiens
Source: ChEA3 tissue library, prostate
Content: genes co-expressed with the factor in samples of this tissue

Co-expressed genes (300):
AC008074.5 CXCR1 FCGR3B CXCR2 CLEC3B TIMP4 PROK2 PRG4 KLKB1 OR2W3 NCF2 PF4 NAT8B CX3CR1 RGS18 GPBAR1 CR1L YIPF7 RRH XCL2 HHATL S100Z P2RY13 GYPC GP9
FBXO40 IL18RAP AC019050.1 RPSAP22 TRIM54 PLEK CCR2 SPINK8 AC090958.1 CD244 SELL AC021106.1 CIDEC POMC CD247 CCR3 P2RY12 IL4 SPATA45 LMX1A FGFBP2 ABTB1 RP11-427P5.3 PPBP ANKDD1B
AC019206.1 TMCC2 IGHVII-44-3 ZAP70 ICOS MUSTN1 CXCR2P1 NLRC4 CCR8 H3P16 RP5-966M1.4 S100A1 ASPRV1 MYOC GNLY BST1 ARHGAP25 GAPT TAFA1 GZMA LRRC53 PRSS42P CKMT2 RPSAP70 AC093162.5
GPR55 CD8B DKK2 ROPN1L M1AP RIIAD1 MSTN TMOD4 RTP5 GYPA PRSS44P AC006994.3 FASLG ANKRD23 WI2-1896O14.1 TACR1 CD200R1 PJVK LRRC3B AC069257.6 RP11-379K17.5 SNTG2 GYPE CAV3 MYBPH
MYL3 GPR15 MFSD2B MTLN RP13-512J5.1 LRIT3 BFSP2 RPL15P3 SHISA4 BTLA CASQ2 ACTN2 RP11-397E7.4 CHI3L1 DRC1 HMGB1P3 ARHGAP30 GPR171 MYOZ2 ANK1 NRROS AP000705.8 TNNI1 RP11-573D15.1 FTOP1
SLAMF1 C1GALT1C1L KLHL40 AC012358.4 EMC3 KLHDC8A CLEC4F CASQ1 LINC02572 STK32B RP11-329A14.1 ADRA1B KLHL41 GJC2 OXER1 DOK1 CNBD1 SH2D1B LMOD2 FABP3 RPSAP18 GCA RP11-168A11.4 C5orf58 VAX2
ACVR1C CHST13 CD48 ZNF603P TRAT1 XCL1 RP11-668G10.2 HYAL1 RP3-525L6.2 PRKAG3 STRADB AC068134.10 KCNH7 TNNC1 PITX2 ACTA1 RP11-89M20.1 ESPNL TRBV6-4 FERD3L TRBV7-4 CTD-2367A17.1 GPA33 OR6N1 XIRP2
DEFT1P2 TRBJ2-2 RP11-554D15.2 HIGD1AP11 RP1-229K20.5 TRBV6-6 AF228730.8 TRBJ2-2P TRBV6-1 RP11-134G8.2 RP11-513O17.1 TRBV4-3 RP11-96A1.4 TRBV21-1 RP11-114M5.3 TMEM244 HJV OR10AC1 MYL1 ASB10 PF4V1 PPDPFL TRBV7-3 LINC03043 TRBJ2-6
RP11-451G4.2 KBTBD12 DGAT2L7P OR5K2 TRBV4-1 NOX3 HSPB3 RP11-210H10__A.1 RPL32P9 OR6K4P GS1-388B5.1 MTCO2P33 ARMH2 PPP1R3A VGLL2 RTP2 RNF175 TRBV11-1 AKR1D1P1 RP11-177C12.1 TM4SF19-DYNLT2B SMYD1 APOBEC2 RP3-391O22.1 ZSWIM2
TRBV5-1 AC018735.1 AC008427.2 PLSCR2 TRIM60P17 CHRNA1 TLR1 DCANP1 MIX23P1 RP11-402J7.2 CLEC2L PPP1R17 TRBV3-1 RP11-111H13.1 AC013439.4 AC073850.6 CTD-2186M15.1 TBXT GLULP5 GSTA6P HAUS1P1 NCF1B AC005517.3 MAP10 HOXD3
XIRP1 SLC35D3 AC080125.1 TINAG RP11-541H12.1 RP11-815N9.2 LHX8 P2RY14 GUSBP4 TRDN AADACP1 C1orf105 LINC00265-2P KRT8P13 RP11-252I14.2 MYOT RP11-555K12.1 CACNA1S DUSP26 AF224669.3 C6orf58 RP11-766F14.2 CHRNA6 SMCO1 CCR1
ABHD17AP3 MKRN2OS TRBV29-1 CD200R1L CD1E RP11-456P18.2 TRBV30 DPT SOFU1 PAX3 TRIM63 BP-2171C21.5 AL121578.7 ATP2B2 RP11-694I15.7 LY6G6F NT5DC4 DCDC2C NCF1 TREML1 AL672296.1 HNRNPA1P21 RP11-641C17.2 NCR3 LYG1
